# meiotic spindle

Organism: Danio rerio
Source: Gene Ontology annotations
Aspect: cellular component
Evidence codes: ISS sequence or structural similarity

A spindle that forms as part of meiosis. Several proteins, such as budding yeast Spo21p, fission yeast Spo2 and Spo13, and C. elegans mei-1, localize specifically to the meiotic spindle and are absent from the mitotic spindle.

Genes annotated directly: located in, ISS (4):
ska1, ska3, sirt2, ska2

Identifier: GO:0072687
Parent terms: is a spindle
